# HeadandNeck_Slebos06_2genes

Organism: Homo sapiens
Source: GeneSigDB
Tissue: Head and Neck Cancer
Study organism: Human
Platform: affy_U133Plus2
Source paper: PMID 16467079, Table2b1

Table 2b. Named genes from the 91 top classifiers for HPV status by Significance Analysis of Microarrays Geneswith lower expression in HPV+ tumors than HPV- tumors

Genes (2):
KIRREL1, NAP1L2
